Organism: Homo sapiens
Source: LncTarD

Targets, other relation (1):
- SMAD3 (SMAD family member 3): Leukemia, transcriptional regulation, cell cycle(-);chemoresistance(+); PMID 32645459

Regulator (lncRNA or gene): LncRNA-OBFC2A
